protein kinase C binding
Caenorhabditis elegans, Gene Ontology annotations

Binding to protein kinase C.

Identifier: GO:0005080
Synonyms: PKC alpha binding; PKC binding; PKC delta binding; PKC eta binding
Parent terms: is a protein kinase binding
Aspect: molecular function
Evidence codes: IBA biological aspect of ancestor; IPI physical interaction

Genes annotated directly (5):
- rpn-2 (26S proteasome non-ATPase regulatory subunit 1): enables, IPI with pkc-3 PMID:18502617
- mlk-1 (Mitogen-activated protein kinase kinase kinase mlk-1): enables, IPI with tpa-1 PMID:23072806
- par-6 (Partitioning defective protein 6): enables, IPI with pkc-3 PMID:18502617
- Y57G11C.22 (PRKCA-binding protein): enables, IPI with pkc-3 PMID:9422779; IBA
- num-1 (Numb-related protein 1;PID domain-containing protein): enables, IPI with pkc-3 PMID:11134024

Genes annotated directly: enables, IBA (7):
- gldi-4 (ZZ-type domain-containing protein)
- rack-1 (Small ribosomal subunit protein RACK1)
- sqst-1 (ZZ-type domain-containing protein)
- sqst-2 (ZZ-type domain-containing protein)
- sqst-3 (ZZ-type domain-containing protein)
- sqst-4 (ZZ-type domain-containing protein)
- sqst-5 (ZZ-type domain-containing protein)
